Disease: 3-methylglutaconic aciduria type 3
Species: Mus musculus
Database: Alliance of Genome Resources disease annotations
Description: A 3-methylglutaconic aciduria that has material basis in mutation in homozygous mutation in the OPA3 gene on chromosome 19q13.32.
Identifier: DOID:0110004
Synonyms: 3-methylglutaconic aciduria, type III; autosomal recessive optic atrophy plus syndrome; autosomal recessive optic atrophy type 3; Costeff optic atrophy syndrome; Costeff syndrome; infantile optic atrophy with chorea and spastic paraplegia
Parent terms: is a autosomal recessive disease; is a 3-methylglutaconic aciduria; is a choreatic disease; is a hereditary spastic paraplegia; is a optic atrophy
Evidence codes: IEA electronic annotation; TAS traceable author statement

Associated genes (1):
- Opa3 (optic atrophy 3): implicated, TAS (Opa3<m1Votr>) PMID:18222992; TAS (Opa3<m1Votr>) PMID:22869679 | implicated via orthology, IEA based on OPA3 (Hsa), opa3 (Dre)
